# hindbrain

Organism: Homo sapiens
Source: Harmonizome dataset TISSUES Text-mining Tissue Protein Expression Evidence Scores
Set type: tissue
Association: protein-tissue associations from automated text-mining of biomedical literature
Measurement: association by text-mining

The posterior of the three primary divisions of the developing vertebrate brain or the corresponding part of the adult brain that includes the cerebellum, the medulla oblongata, and in mammals the pons and that controls autonomic functions and equilibrium. (BRENDA Tissue and Enzyme Source Ontology, BTO_0000672)

Genes (3099):
POMC, GNRH1, PRL, TRH, GHRH, CRH, SST, IGF1, AVP, TSHB, TH, GH1, INS, MEN1, FOS, NPS, GNRHR, NPY, VIP, PROP1, ADCYAP1, CALB1, GHRL, TAC1, GHRHR,
GAL, POU1F1, PDYN, HESX1, CHAT, LHX3, PNMT, LEP, GHSR, GAD2, NR3C1, ESR1, ADCY2, PTTG1, FSHB, GRM1, FST, DRD2, CRHR1, ACHE, OTX2, CCK, NTS, GFAP, AIP,
PRNP, DBH, SHH, GCG, ATXN1, ATXN3, CALB2, LHX4, CALCA, PRLH, SYP, HOXB1, GBX2, PVALB, GNAS, SSTR5, SHBG, TRHR, FSHR, CALM1, SSTR2, CALM2, PENK, FGF8, CALM3,
LHB, TRPC3, BCS1L, BDNF, SCG5, EN2, THRB, CPE, PAM, GHR, NGF, CHGA, CORT, SLC1A6, GNRH2, CACNA1A, GRID2, SSTR1, OXT, CNR1, SCG2, KISS1R, CBLN1, RELN, PRLR,
NR5A1, CSH2, MNX1, IGFBP3, SLC17A6, FGF1, CNTN5, SMUG1, TXNRD2, EN1, INHA, AVPR1B, TRPC6, CSH1, NPPA, GRIA1, ATXN7, HTR1A, SLC1A3, GRP, GAD1, FGF2, SERPINA6, DIO2, PAX2,
ENO2, REN, PAX6, LEPR, AR, HOXA2, GABBR1, KISS1, SOD2, PRKAR1A, PITX1, HCRT, DDC, ALB, MAP2, IL1B, SLC6A4, SLC17A7, NES, CREB1, DNAH8, ESR2, MBP, ITPR1, WNT1,
GRIA4, NPR1, ZIC1, GUCY2C, ABAT, OPRM1, ACD, PGR, SSTR3, PON1, TPH1, MARCHF7, SACS, PITX2, GJD2, UCN, BCHE, HOXB2, GAST, GLUL, VIPR1, CHGB, RNASEH2A, GLB1, PTF1A,
DECR1, NR3C2, SSTR4, ATXN2, JUN, GRIN2C, PYY, TRPC7, PCSK1, HSD3B1, CASP3, CHRNA4, CNTN2, ACTB, IRF6, CA4, PCNA, NR0B1, GPX4, SPTBN2, GRIN2A, FGF3, GPX1, CRHBP, ACTG1,
CAT, RBFOX3, GNRHR2, GPX5, NEUROD1, SOX3, MAPT, IAPP, NTF3, SNED1, ISL1, CARTPT, RICTOR, PON3, PPY, GRM5, SYN1, GH2, TG, HOXA1, TP53, ATOH1, PTH, MC2R, SLC1A2,
IL6, PTCH1, OLIG2, SULT2A1, NPC1, TF, TACR1, TGFB1, PCSK2, SLC6A1, ACE, ARG2, ODC1, MAOB, THRA, CDKN1B, HTN3, GRM2, GRIN2B, ALPP, NMB, CRHR2, CBLN2, HTR3A, ALPL,
DBT, SCN8A, ADM, ALPG, AQP4, SDF4, MC4R, PLCB4, OTX1, PCP2, SERPINA7, PON2, TNF, TSEN54, AGRP, PECR, GLI1, GNA11, PLEKHG4, GNA15, BMP4, ASCL1, VLDLR, NGFR, HSPA4,
FTL, GLUD2, MAOA, FOXP2, NOTCH1, TBX19, RB1, C9orf72, IGF2, MIF, MC3R, KNG1, IGSF1, NPFF, APP, HOXB3, CPA6, AGT, FGFR1, IGFBP1, FTH1, NCAM1, GALP, VGF, GRIK1,
LHCGR, NMU, THRSP, ROBO3, MAP1B, STAR, EGR1, EDN3, CREM, SEM1, ACVR2A, GPHN, DAO, NTN1, RAB3A, SLC18A3, CPB1, MGAM, B3GAT1, HSD11B2, HOXB4, CYP26A1, ZIC4, ADM2, AKT1,
CCKAR, ATP2B2, TTR, GRM4, GDNF, NF1, RORA, HOXA3, LRCH4, ACVR1B, OXTR, GATA2, GSTA2, ITPR3, RLN3, CDK5, SLC16A2, CBLN3, KLF10, SOX2, TAC3, TRHDE, GLS2, CGB8, PSENEN,
CGB5, BAX, PNOC, TAP1, THOP1, GLS, SIX3, ACP3, GSTA1, NPPC, IL1A, GSR, MECP2, CGB3, CGB7, DLL1, TSHR, DTNA, RCVRN, DCX, POU4F1, ZIC2, MAP4, EPHB3, TWNK,
HOXD4, NOS3, PSEN1, ADORA1, FEV, CSTB, MECOM, NKX2-2, EPHA4, SLC32A1, PREP, CBLN4, NDUFB11, NPAT, RET, GLI2, GSTA3, GRIN2D, GSTA4, DNTT, SYT1, FAAH, SIX6, KCNA1, GAPDH,
PRLHR, AMH, TECTA, GAP43, ADRA2A, MC5R, FGF17, KCNA2, SLC17A8, CGA, TSPO, FGFR4, CA13, LMX1B, CYP2B6, HSD11B1, OPN4, DBX1, RAB3B, PER2, SCG3, DSCAM, SLC18A2, NTF4, TBR1,
AFG3L2, LAP3, SLC16A7, RESP18, SRC, GDF5, GLP1R, TUBA1A, DES, NOS1, DMD, CRY1, COMT, NEFL, AHI1, PPP1R17, LMX1A, KCNC1, CNTF, PTTG1IP, UNC5C, STAT3, MCM8, DAG1, HDC,
CCKBR, FN1, OPRL1, TRIM37, FXN, KCNMA1, IGF1R, ATM, PTPRZ1, FABP7, MGP, HRH1, PORCN, NRGN, NPFFR1, FGF14, IFI30, SNAP23, NEUROG1, PAX3, CTSD, ANXA1, GALR2, EDNRA, VRK1,
GPHA2, TACR3, PRKCG, GRIA2, UBE3A, ATCAY, MAFB, PLA2G1B, NEUROD2, BSN, FMR1, SKOR2, VSX2, PCSK1N, CCND1, EZR, NKX2-1, CSN1S1, CDH2, P2RX2, HK1, RHO, FOSB, CDKN2C, AGTPBP1,
LDB1, KLHL1, NPC2, NOG, ADA, RTN4, RARS1, CYP19A1, RPIA, CHST8, FKTN, HOXB9, APOE, GRID2IP, SCTR, FURIN, TNR, FGFR2, TNC, GPR50, BARHL1, ASTN1, FOXL2, HIGD1B, NT5E,
AHR, MKI67, FDX1, ANOS1, NRCAM, CPD, ZIC3, NPTX2, MME, TTBK2, UCN2, GJA1, LHX2, GCK, HEXA, S100B, AVPR2, GPHB5, RWDD3, MTNR1A, STAT5B, LRP8, BCL2L11, POU4F2, NEFH,
PYGM, NME1-NME2, SUCLG2, QPCT, EDN1, PNMA2, CA2, RXFP3, CDKN2A, PCDH11X, ALDH5A1, NLE1, PAFAH1B1, SOCS3, CDH8, CAMK2G, THY1, ERBB4, TXNL4B, TLX3, DSE, PAX8, INSR, MEIS3, UCN3,
CAMK4, PSAP, PCDH11Y, CP, CNTN6, HTR2C, RARS2, PTK7, HES5, ELSPBP1, OLIG3, SOX1, CNP, MGLL, LHX9, NCAN, NME2, JAK2, IGFBP2, GRM7, AMPH, NCOA1, GALR3, SLC6A2, CDH7,
VIM, FGF10, CHRFAM7A, GALR1, CYP26B1, RTN1, PTH2, SMO, DIO3, KCNC3, AGTR1, KIAA1549, DPYSL5, GOT1, CDIPT, NNAT, IGLL5, EMX2, HMOX1, RYR1, PTH2R, ANP32A, GOT2, NFASC, STX1A,
RGS8, PDE10A, RBM10, ITGA2, SMAD2, DOP1B, NRG1, HCRTR1, PROKR2, H3-3B, H3-3A, SLC4A10, NTM, NEUROD4, PER1, CHRD, HNMT, SLC2A2, H3-7, CDK4, NF2, HCN1, CDH19, DIO1, CDKN2D,
FYN, HOXB5, PTPRR, WNT8B, PICK1, FRY, PGPEP1, EIF4G2, AFP, SEMA3A, MAP1A, EBF2, PLAT, G6PD, FOXN4, HRH3, MBOAT4, HPCAL1, RPGRIP1L, IARS1, MAG, SCGN, EGFR, NKX6-3, CAMK2A,
CD68, SERPINB8, SMR3A, PGF, VEGFA, TPO, CSAD, KCNC4, PTEN, CASR, CHD7, NMUR2, DCC, PTHLH, BEAN1, SLC5A5, PITX3, CA1, EIF2AK3, TSC2, WNT3A, ATOH7, GDF9, DBI, LBX1,
STXBP1, NPFFR2, NEUROG2, MAPK8, MED12, NEFM, NRL, NSMF, KCNK9, EMX1, MLN, DNER, CCND2, MLX, PDE4A, FOXG1, OLIG1, NAB1, MEA1, NGB, SP6, KCNA4, GNAZ, CALCB, NOTCH2NLA,
ATXN1L, BCL2L1, OPRK1, PDE1A, ALDH1A2, NOTCH2, TTPA, PPP1R12A, PLP1, DLK1, HOXD1, ELAVL3, CC2D2A, PRRX2, CELSR1, FUT4, SLC17A5, PRIMA1, LRRN1, CEP290, GSC2, TIPRL, EXOSC3, GNAQ, CD4,
CLN3, GRIK4, NPY2R, GSX1, SIM1, CTRL, GSX2, CACNA1G, HSD17B6, CDKN1C, POU6F1, CTNNB1, ADRB2, CNOT2, SRY, APOD, SGCE, AANAT, ADNP, BARHL2, TFAP2A, CYP11B2, HPX, YME1L1, RAC3,
PYCR1, KCNA6, GUSB, CALCRL, NPB, TFRC, NUCB2, RAC1, ACVR1, SLC1A7, PTPA, NPHP1, DMBX1, PREB, RNPEP, DTNB, HTT, CBS, PTGS2, DBX2, PROK2, JAG2, THAP1, ESPL1, IFT122,
GSK3B, CDC42, ABCC8, P2RX1, TOR1A, HCN3, SCRT1, MSX2, HRAS, LGALS3, CA3, NPBWR1, RPS27A, GJC1, KCNH6, GBX1, HMOX2, HMGA1, CTSB, SRR, TSEN34, PTN, PTPN11, PTPRD, GLI3,
CFD, MAPK3, LFNG, LHX5, SGPL1, APLNR, L1CAM, RTN4R, S100G, SP4, HPCA, ZNHIT2, ALDH1A1, ARNT2, HAPLN4, MIB1, PLG, KCNJ4, PMM2, SELENOS, DLX5, IRX6, CLEC2A, LHX1, BCAN,
PHOX2A, SLC30A1, BOC, EHMT1, CDR2, NCOR1, NR2C2, MSX1, TRPV1, KCNJ10, MC1R, HSPA8, MTOR, DNM2, DAGLA, KLK1, SELENOH, COX5A, ANK1, GALC, LIFR, ENPEP, CDK5R2, PRKG2, MANF,
EGR2, MGMT, PTGDS, UBC, RANBP3, TPH2, PAX7, VAPA, DLD, CD34, WDR81, PAF1, UTS2, ISM1, OXR1, UBB, SOX10, SMAD4, NPW, PPT1, MDH1, EFNB1, INA, MAPK14, GDF7,
MMP9, MYCN, PDE11A, PCSK6, ANK3, NFIX, EYA3, CDH4, SNCB, TMSB4X, SYNE2, PDE8B, LUZP6, ATP2B3, CS, ADRA2C, RGS4, HSD17B1P1, FLNA, PPARG, CA8, HMGA2, NFIA, MOG, HNF1B,
JUND, GLRA3, OTP, CLN6, BMP15, PTDSS2, MDK, CTSA, IGFBP5, ADRA1D, NSF, PTCH2, SOX9, LGALS4, GRIN3A, FGFR3, ZHX2, MAB21L2, GCGR, XPNPEP1, TBP, PRKN, ENO1, HAND2, BTNL2,
TSKU, ATXN10, CXCL12, SAR1A, FOXD3, PKM, KCNAB3, MDH2, DPP7, PLXNB2, KCNJ9, POMGNT1, SCN10A, UGT1A7, OPN5, ANPEP, TMED10, DEAF1, HSP90AA1, BBS2, MAP2K4, NEO1, UGT1A10, UGT1A8, CASP8,
UGT1A5, SERPINB6, FOXRED1, UGT1A4, EDA, FUS, CPLX2, DRD3, DLG4, SATB2, PTPN12, ROBO2, POMT1, KIRREL3, CDH1, CYP1A1, MARCKS, CABP1, KLK3, TJP1, IRX3, DAD1, GIP, NMT1, PLA2G6,
HOMER1, CSPG5, KCTD11, SYT2, SHANK2, IRX2, RBPJ, SLC4A8, APBB1, NEUROD6, ADRA2B, PHGDH, GDA, CPA2, STMN2, SEMA4C, CACNA2D2, CAST, MFGE8, NCS1, INHBB, ALDH1B1, TXN, SPRY1, CDH22,
IL2, UGT1A9, NLGN2, NOL3, PNMA1, POMT2, TYRO3, PHF1, RYR3, VCAN, SMAD3, APTX, NHLRC1, CXCL1, CDH6, RAPGEF4, KCNA5, CRYGD, SKOR1, RETN, VANGL2, TSEN2, PYGB, RTP2, SLC6A7,
AQP2, EPB41L1, SDHA, FRMD3, RASGRF1, ACVR1C, SERPINA4, OGDH, FGF4, CNTN1, BCL2, PLEK, P2RX4, HGFAC, TMEM67, LDLR, CERS4, PNPLA6, PRSS21, UNC5A, NMBR, MAB21L1, CYP11A1, ISL2, NOTCH3,
SMPD1, KIRREL2, CSN3, GFRA2, PDE1B, ELL, FAT2, CARD17P, SYT4, FOXI1, NMUR1, UGT1A1, PYGL, CACNG2, ADIPOR2, MCHR1, CTSC, MRI1, AIF1, HCRTR2, PAK3, SERPINE2, NFIC, SMARCB1, LGALS1,
ASPM, PIDD1, IL1RN, DLX1, AQP9, PURA, FAM193A, STS, CYP21A2, FABP3, NKX1-1, PBX4, DDO, PRICKLE1, KCNJ12, SRP72, PANX1, BMP6, CREBBP, FZD4, SHOX, KCNN3, IVL, TLX1, FSTL3,
NOTCH4, PDE5A, MMEL1, RAB18, ERBB2, CRLF1, ATP7A, SYT14, MEIS1, NDN, DNAAF10, CLOCK, CDKN1A, TMEM50B, ARHGAP26, GPR39, SHANK3, TKT, LPO, WNT7B, BGLAP, RFNG, OTUD4P1, OTUD4, CRYAB,
PRND, GPER1, CES1, TNNC1, RBFOX1, SRPX2, TACR2, KLF9, POU3F4, FGF9, HOXD3, LSAMP, PGRMC1, DLGAP1, SYT3, NR5A2, POU3F2, SV2B, HAL, TYR, GRIN1, P2RX7, ADCYAP1R1, HCN2, ADIPOR1,
VAMP1, TMPO, RD3, NMS, DUSP6, POU3F3, DICER1, TRPC4, CA14, TLE4, MKRN3, DUSP1, RPGRIP1, DNMT3B, ERG, BMP7, CPLX1, EPS8, CNGA1, SNAP25, PFKM, TGFBR2, NVL, SLC45A1, MAF,
MYO5A, SPAG11A, PKLR, SOX4, CYP26C1, ATP1A3, CNTFR, RBP1, SCRG1, AVPR1A, UCHL1, KCTD21, CRMP1, CNPY1, TRNAU1AP, SYTL4, GCH1, FKRP, LYZ, CRY2, CNTNAP2, IGBP1, PDE4D, PLOD2, P2RX3,
SPTA1, FOLH1, STC1, SETX, CASP9, GPR3, KL, ACKR5, FBXO17, IDUA, HNF4A, ALDH3A2, HRH2, LATS1, CD79A, ANXA5, CHST11, STAT5A, INSM1, IL1R1, TARDBP, KRT8, HOXA4, PTCHD1, UTRN,
CASQ1, F2, CLU, SLC2A1, DRD4, EDNRB, XPA, GNAI2, WNT8A, BACE1, PKD2, CYP11B1, CABP5, CASQ2, SV2A, PPP2R2B, MTR, HDAC9, RAB1B, PTGS1, P2RY2, CYP2E1, XKR4, KCNC2, PLAGL1,
NFIB, UFL1, NKX6-2, BLVRA, ANK2, WDFY1, DPYSL4, ARF3, DVL1, GRIA3, CUX2, NPR3, CYP2D6, CTSH, IDH1, SIX4, GPR153, SPAG11B, AQP1, PRCC, DPYSL3, HMX1, BMP2, SYT17, RALGAPA1,
ZZEF1, NUMBL, RYR2, DNASE1, HES3, KCNJ5, HBA2, CST8, MTNR1B, TBX1, ACO2, STAB2, POU4F3, SLC8A2, TLE1, EPHA3, NDP, HDAC1, SDHD, NAP1L5, SKIC3, SPTB, RXFP1, CEND1, NTSR1,
ARSH, MMD, IFNA1, CNIH2, GNS, EFNA2, NLGN3, NOP56, OGG1, SLC25A12, ATP6AP1, CALCR, GSN, EGR4, DBN1, KCNJ3, CSHL1, RBBP5, PDGFB, RDX, GAS7, ST8SIA2, ADGRG1, ACVR2B, GOLPH3,
SIX1, ACE2, MAGI2, CES4A, AFF2, EFNB2, NPR2, PCP4, CLCF1, PBX2, DLG1, EPM2A, LRRK2, MMP2, IDH3B, CLIP1, GLRA2, CSN2, NHLH2, ID2, GABBR2, PRKG1, DISC1, ARC, CASK,
ELANE, MACROH2A1, RAP2B, TSPOAP1, PTPN3, PXDN, SULT4A1, NBN, ZNF423, NPEPPS, VDR, TPRKB, TLR4, PDE4B, TES, APEH, EGR3, OFD1, RAMP2, MEIS2, HTR1D, PCDHA1, LINGO2, VHL, CAMK2B,
NRTN, PHOX2B, HMX2, IRS1, CRP, CRABP1, SETD1A, IHH, TAMALIN, ADCY1, MMUT, SDHB, GABARAP, GJB6, TGFB3, CD44, WFS1, HIF1A, CHST9, FEZF2, PCNT, CHST10, LRRN2, RGS19, INTS4,
KCNAB2, GFER, PBX3, ARSA, INSL3, PMCH, NHLH1, CST3, PDE2A, CTSS, GJC2, SARS1, ATP2B1, NAPG, SFRP1, QRFPR, CCND3, FLCN, VGLL3, HOXB6, SCN3A, TRIM67, SPG11, VAX1, H2AC14,
H2AC7, ERGIC2, SOX11, CDK2, H2AC12, TBC1D32, CEP120, PARP1, H2AJ, CELSR3, PAX5, MB, PLOD1, DAGLB, MACROH2A2, FOSL2, RFC2, SLC6A17, PRKAR2B, MCF2, NRP1, CHRM3, NPPB, MED27, PPP1R9B,
H2AC17, PDE8A, SP1, PSIP1, H2AB1, UTS2B, H2AZ2, SUFU, H2AB2, KCNJ11, VIPR2, H2AC11, SLC9A7, AP1G1, CRBN, CYP2D7, HERC3, LRP5, ACKR1, SLC8A1, GRIP1, AMFR, PSEN2, IDH3G, DNPEP,
EVX1, ADRB1, OPCML, EPHA7, PRRX1, CELSR2, VSX1, KIAA0513, RPRM, GLRA1, H2AC8, H2AC4, LCK, RGS3, GNAL, VANGL1, MGAT5, PCLO, HSPA9, ZFHX3, TAT, SP8, HSPA5, HBA1, NTRK2,
KNL1, SRRM1, PMPCA, AASDHPPT, KLF6, RAP1GAP, DRD1, RNF216, SEMA6C, ALDOC, UHMK1, APAF1, PDE1C, INPP5E, VPS72, JAG1, TET3, TBX20, TGFB2, CYP4X1, NUCB1, SLC30A3, SPRY4, AKR7A2, RIPK4,
HAP1, SCN1A, SRSF10, BIRC5, SLC20A2, MYC, ARL13B, BCO1, HDAC2, UNC5B, AGBL4, HMX3, IDH3A, LAMB2, PFN2, HSPG2, CISH, HCN4, LINS1, EIF2S1, CCNB1, TLE2, BAZ2A, SELENOM, PANX2,
SYNPR, NR1D1, PPP2R5B, CRAT, NRAP, PBX1, GDF10, SLITRK1, VAMP2, CRX, EHHADH, CHRM1, IKZF1, NPAS3, ABCB1, REST, PQBP1, SLC30A4, FLRT3, PROM1, SERPINB1, NAV2, YY1, RGS7, FZD10,
CDH11, CLTC, GAS1, NAIP, RHOA, ECEL1, NR2F2, HIC1, MRGPRX2, PLXNA2, FAT1, RAB3D, TRPC1, UGT1A3, IL1RAP, FOXP4, PER3, RNASE13, ZNF385A, HOMER3, CPLX4, MYH10, BAIAP2, CHRM2, FOXO6,
HSD17B4, TET1, SNTG2, E2F3, RGS17, TULP3, B3GALNT2, SQSTM1, NR4A1, MAPK8IP2, SMARCA4, EPHA5, FAT3, MSMB, NUMB, HR, CIZ1, PSMC3IP, PPIG, RAB3GAP1, FOXO1, MEGF11, NTSR2, ATP11A, PREX2,
CYS1, HSF2, GRN, S100A6, STRN, SLC6A15, CCDC88C, CDC20, SDHC, GGT1, CALR, CDKL2, INTU, HFE, FUT2, ENPP2, KCNK4, OPHN1, RLIM, SULT1A4, HOMER2, GATA3, BOD1, LRRTM3, CANX,
BHLHE22, DNAJC5, CKB, UGT8, RRAS, FOXM1, ODF4, IFITM1, CAMK1, SRSF9, PANX3, ASTN2, CDKN3, MTO1, SKP2, KCNK10, ATP2A2, CACNA1B, CCSER1, AADAT, CDH3, INPP4A, GPR12, PCDH10, PCDH7,
DPF1, TGOLN2, PRMT8, SDCBP, PPM1F, PLD6, TRMT1, NPTXR, STK33, GOLGA2, TSPYL2, TCHHL1, NELL2, ARF1, RXRB, VAMP4, NENF, TCTN2, PIK3CD, UBL5, NLN, SAXO4, CTNNA1, MDGA1, MXD3,
HAPLN1, ESRP1, MLF1, ALG1, MLNR, PSMC2, PAM16, STX6, NUP35, GRAP, VAMP3, TBC1D5, SCN7A, FRMD7, GRK2, PLCB1, EMC3, MSI1, TRBC1, ECE1, RCN3, LMO3, ADRA1A, GGH, ANTXR2,
CLIC6, MFSD8, ELK1, TEF, GPR143, ZKSCAN4, MDGA2, RAX, NTRK3, C1QL4, RIN3, MSI2, SNIP1, PSMA3, SDC3, PRH2, ACSF2, P2RX6, MT1B, PPP1R1B, PCSK7, USP33, METRN, STYX, CPA5,
SNTA1, C1QL3, SMCO4, TTC19, VWF, POLG, TUBG2, GPR18, NUP62, PPM1D, DIS3L, ADGRA1, CBX4, HDAC10, TGIF2, WSB1, MXRA8, ARRB2, NEU2, LRP1B, NECTIN3, CCNA2, IL13RA2, SYCN, AURKA,
F11R, NRBP2, PIK3CB, STAT1, ZMYND19, REXO2, CTNNA3, CADPS, MAPK8IP1, SLC52A3, ATG4B, NPAS4, QPRT, NCDN, CIB1, RBM23, LMAN2, ID4, UTS2R, CREBZF, RCN1, SHC1, MYRF, WIPF3, LTBP4,
HTR1F, PEX5, MVP, ECRG4, RAB8B, UBE2J1, BPIFA2, EYA1, MET, GOSR2, BLOC1S6, OVCA2, PIP5KL1, CNTN3, COX17, QKI, STK26, PITPNB, PACS1, CYTH4, TUBG1, PDCL3, CCDC85C, SPRR1B, MPRIP,
IQSEC1, TNFSF10, PITPNA, EDN2, SMPD3, PAGE5, PCSK4, PIP5K1A, MT1M, PTPRN, ATIC, MIXL1, DSCAML1, RASD1, PWP2, NEU1, ILDR2, PLCD1, KLC3, SHANK1, SCN2A, TOP1, AP1M1, GTF2B, RIC3,
CUX1, DOCK11, SNX12, SCP2, DMXL2, PJVK, GADD45G, COPS5, PIP5K1B, GCN1, PRDM12, PIP5K1C, CRYM, AP1S1, CHRM4, SUPT5H, SULT1A1, GRHL1, RHOD, CTBP2, H2BC26, H2BC18, ATF5, H2BC9, KLK11,
KAT5, H2BC5, PDE7A, RXRG, BMAL1, HHIPL1, KCNV1, PLXDC1, H2BC1, DNAAF4, EIF5, TNK2, DMBT1, DLL3, CTNND2, KIAA0319, UGCG, RGS12, NAA25, YKT6, H2BC7, H2BC4, DCDC2, HTR5A, SOX14,
ETV1, DEPTOR, SOX21, RLBP1, LGR6, HHIP, EML2, ARFGEF2, LRIG1, PIKFYVE, TNFRSF10A, WIF1, INPP5F, ILDR1, RYK, MIS12, ADD2, RPGR, VEPH1, PLVAP, USP9X, SEMA6A, GPR17, SLC35B2, MAP3K3,
BMPR1A, CLDN5, USP14, PTGR1, PSME1, STRN4, OPA1, BRD4, RNASE2, PDE4C, SLC30A7, ATRN, SAG, PRSS50, NACA3P, SEMA5B, PALMD, DGKI, CPZ, MOB3B, GLG1, NISCH, LHX6, LINGO1, INSRR,
KLRG2, CLEC2L, FEZF1, DDX54, KHK, CEP152, PEX19, PRDM8, NRDC, GDI2, TOE1, DEGS1, OSM, ZBTB20, OVGP1, AGAP3, RAB24, ITGA8, STUB1, PCGF2, PCDH9, BDP1, SNCAIP, GPC4, CPNE4,
CAMKK2, LPCAT2, DGKG, AEN, TFAP2E, G2E3, FARP2, TPP1, PPFIA3, SIGMAR1, DLGAP2, GNAI3, PRDM6, MT3, CDH20, S100A5, PRKCI, DAPK3, IGSF8, LRP10, STARD6, MAPK12, FBXO25, PLXDC2, KCNK17,
MYO10, RHBDL3, COA8, PSMA1, ATXN2L, STRADA, FJX1, SPSB1, MAZ, FMN1, CDC25C, ZNF503, P4HB, EPS15L1, BDH1, ELAVL2, ACP2, CTNNA2, TSGA10, NDEL1, LRRC41, EFNB3, VEZF1, FIG4, ACSBG2,
ARFRP1, DUOX2, HSD17B8, HS1BP3, ARNT, FRS3, DUOX1, ZDHHC8, SMC4, ZFHX4, CDC42BPG, PEX13, CNTNAP1, SDK2, CCNG2, PLA2G3, ATP2A3, SLC25A20, ING4, EARS2, TSPAN5, PPFIA1, YWHAH, RAPH1, CNST,
CDK6, CBL, FEM1B, DGKB, SLC25A13, INSL5, ESRRG, SLC7A3, KRT79, HPDL, CWC27, KLK8, MFNG, PLEKHF1, BDH2, PUS1, RAMP1, RPL37, TMEFF1, PLPP3, ALPK1, ATP6V0A1, DYNLT1, RAD51, SLC22A3,
USP37, FEM1C, STK4, SYBU, KRT15, FH, AGA, PITPNM2, CLN5, KCNJ16, SOX8, BHLHE23, CYFIP1, SMS, ROBO1, PROX1, KIAA0319L, TRIM33, ZIC5, PRPF18, KCNA3, MPZ, DISP3, GABRG2, MT1A,
PGK1, KIFAP3, TTLL1, CTXN1, CNMD, STX5, CTHRC1, GPR37L1, ZWINT, TARP, EFHC1, SPRR2D, SPRR3, PPP1R16B, ITPR2, PRDX3, EOMES, RBM17, RXRA, VPS18, PDGFRA, IL1RAPL1, ATF6, KCNAB1, LPP,
SMC2, ZNF157, SLC12A6, FBXW11, UNC5D, CAPN6, GSAP, CABP2, DYNC1LI1, ANP32E, ADGRV1, PTBP2, ITPKB, MRPL49, HAAO, SIL1, SV2C, CRTAM, AP4B1, CC2D1A, SHC3, MEGF9, PXDNL, CUL1, TLE5,
RHCG, EHBP1L1, PTPRN2, LCMT2, PLCB3, GLRX, TCEA1, DCLK1, SAMD3, RGS7BP, PRAF2, FUT9, CDAN1, DLAT, SIAH1, BCLAF1, SPIRE2, SLC16A1, CTNNBIP1, KIF17, SPTAN1, AQP12A, LLGL1, SSRP1, ZFX,
NEDD4, DKK1, GPC6, HOXC10, DGKZ, STIP1, AQP11, ABCB6, RBM28, EPS15, PDGFRB, GIPC3, TEX261, PACSIN1, IGFBP7, KCNJ8, AXIN2, PITPNM1, MPP3, NAPSA, FLG, TNPO2, DMRT3, PCDHA10, MEF2A,
LACRT, ID3, MED23, MAPK7, CERKL, CYTL1, ABCE1, CPLX3, ADAMTS20, BBX, AKR7A3, RNASE3, IL4R, FXYD6, MED14, DFFA, YWHAE, CNGB3, DNAJC3, HDAC8, SMC1A, CDK5RAP2, BCL11B, PDGFD, YBX3,
BANP, PSPN, KEL, SYNGR3, B3GALT6, CPAP, BECN1, SOX6, GAN, RPL4, CDR2L, PRPH2, KAZN, LYST, LTBP3, GAL3ST1, PAH, BCKDK, SGK2, SDK1, MOB4, FNDC3A, POLA1, VPS33A, CIAO1,
KDM7A, CFLAR, XRN2, MTSS1, ABHD12, NIPSNAP1, CHN1, MNT, ACTR3, NHS, SPAG6, NRM, LTBP2, SLURP1, CKMT1B, RAB4B, RAMP3, CDC37L1, MBOAT7, GNB3, OR51E2, CRIPT, MPST, RIMS3, NLRP2,
SYNGR1, CADPS2, CD164, UNC13C, HMGN2, ECE2, PSME4, NDUFA12, MS4A3, NFYA, PLXNA4, KCNH1, KLK15, KRTDAP, CPEB1, MCM2, TLR8, CYBB, KIF1B, ERC1, CLMN, SLC38A2, STAM2, TOM1L1, HMG20A,
WNK2, PLD2, BTG2, RGS1, NUDC, KIF3C, RIMS1, CEMIP2, SATB1, ST6GALNAC5, NTNG1, SIAH2, PRSS12, PTBP1, LMCD1, LTBP1, PI4K2A, AARS1, PDE7B, PLD1, MAP3K12, ATG5, CA10, IREB2, CLTB,
MIR183, ASIC1, HHAT, BIN2, SLC22A17, SEMG1, FOXP1, SGMS1, ZFYVE1, HYOU1, RACGAP1, WNK4, ZFYVE26, CUL3, KRT14, TCHH, LRRC4, MLYCD, LRIG2, TBX10, TNPO1, C9orf78, TLR1, E2F5, PARD3,
NETO1, AUTS2, HEPN1, FAT4, KCNK13, DGKA, TLE3, HES1, TUBA1C, SOX13, FRAT2, HIVEP2, TLR5, PLAGL2, SYNJ2BP, CCAR1, SORL1, MMP1, BMPR1B, ANXA11, RAD50, KCNJ2, ZNF124, NAPA, RBP2,
THUMPD1, NXN, PRAMEF6, HTR7, CERS6, LPAR4, IFI44, KCTD12, KIF14, TRIM9, SLC39A7, ABCC1, ARPP19, SLC26A11, MKNK2, CAPS2, SYNGR2, SLC3A2, PIGB, S100A13, TNPO3, KDM1A, TAAR5, RAB43, TTC8,
EXOG, NETO2, ABCA8, TIMP1, GPR82, STX1B, GSE1, LMO1, IDS, RNF139, RSPO3, TSC1, SNTG1, NDRG3, EPHX1, TP73, GIPC2, FASLG, SLCO1C1, LAMA2, RFC5, GJB1, HIF3A, AHSA1, DDX1,
LASP1, NR2E3, SYNPO, SCN4A, FXYD2, CRABP2, NFKBIZ, NTNG2, GCLM, ANKRD6, GABRA5, EMG1, ENTPD2, MPDZ, CLSTN3, SYNJ2, EPRS1, GPR45, RFC3, CHST15, FOXE3, S100A10, MAP3K8, OSTF1, NAV1,
SYNC, CLDN22, SNAP91, KRT20, DAP, CDK11A, RORB, ZFAT, JARID2, MAP2K2, SLC16A4, INPP5A, ATG4C, CAPN10, IL13RA1, PDE9A, PRSS1, LIN37, SOCS6, CHST12, MOCS3, SNHG12, FGF5, TPD52L1, CPN1,
WEE1, SLC16A3, RENBP, SRSF1, GRM8, ACSBG1, RAX2, GMFB, KIF4A, HNRNPF, OR3A1, SERPINA9, PTK2B, PLK1, GABRE, DDX53, SPOP, POR, WWC1, SLC5A7, STRA6, AKR1C3, NKD2, SKIC2, HLA-DOB,
PGRMC2, KTN1, CLIC4, GPR101, DSC3, TSPYL1, EXOSC8, RERE, DAB2IP, TMEM25, JDP2, TLR3, KCNIP4, RPS6KB1, SLC15A4, AKAP1, SEMA4G, GCKR, CCT4, EZH2, SEPTIN6, AKR1D1, NEIL3, FOLR1, TDRD6,
MCM4, XPNPEP3, MED28, NDUFS4, DHTKD1, LYRM4, MAP4K2, ATF4, PRG4, NTN4, RBBP4, KCNQ5, GPR79P, HLTF, SNRNP40, IQSEC3, NPAS2, STK25, CHRNE, IFT25, FNDC5, TRPA1, PLXND1, MYBPC1, ATP2B4,
HTATIP2, CHEK1, CIRSR, SCGB3A2, IPMK, WDR36, SLC23A1, RPTN, ARHGEF1, MKNK1, NPHS1, EIF6, ONECUT2, PATJ, HYDIN, GPR162, TLR9, TENT2, IRS4, APEX1, MEGF10, LMBR1, ADH7, NARS1, CYTH1,
EXT1, LIN7A, FAXDC2, CALU, SPTBN1, REG3A, WASHC5, GNAT1, SYNM, SEMA3F, MAFG, SIM2, TMEFF2, CXCR5, KDM6A, TPST1, MIR96, FCGR1BP, KDM6B, SLC25A17, C12orf57, GPR78, UBE2D1, AKAP13, ADAMTS2,
UNC13B, ELAVL4, DRAXIN, RBPMS, LMNB2, XPNPEP2, PIAS3, H3C7, H3C8, H3C4, H3C12, H3C11, GPR135, H3C2, PDP2, CAPNS1, POU6F2, IPPK, CHD8, STAC, PTPRS, MAP2K6, PTPRB, USP5, TIMELESS,
CCM2, SLC6A6, DST, KIF21A, RPS6, HSF4, VAC14, DDB1, VIT, S100A2, CD276, PDHB, ING1, VPS11, NRP2, MATN3, PIGF, SPARC, GSK3A, C1D, AATF, AFF1, NAMPT, GCAT, CFL1,
EWSR1, LRIG3, RASSF1, HLA-G, H3C6, MUSTN1, THEM5, BLVRB, PGLS, PML, PTMS, SNRPN, ST6GALNAC2, KCNH5, TMEM216, KCNE1, H3C3, H3C10, SEMA6D, DNPH1, H3C1, FAS, CYP1A2, HOXA6, BLK,
ERBB3, RAD21, SSBP2, S100A3, CLDN1, PACRG, UTP3, ATF1, TUBB2B, DHH, AKR1B10, RGS6, CLDN7, PINX1, DKK4, EIF2AK4, BMI1, MSTN, SIRT1, DCD, PRTN3, ENPP1, OXGR1, CLDN9, MTMR2,
CTCFL, MAPK8IP3, FRZB, SLC30A5, KHDRBS3, UCP2, ERCC5, NEU3, TAL2, PRCD, STX4, DBNL, MAPK1, TAF1L, RGS20, LEFTY1, GRPR, FBXO8, ECT2, TM4SF5, RGMA, TFF2, GFRA1, KCNK2, MMP8,
BTRC, LRP6, TRPV4, RPS8, ADH4, ANXA7, SHKBP1, PLAU, PCSK5, DEFA1, AQP8, SUZ12, TAF8, ARTN, ADGRL2, NPY1R, DUSP4, TYRL, TRPM1, PSMC6, NR2E1, DPYSL2, TAAR8, ANXA6, ERCC4,
CYP3A4, SLC12A7, SELP, TFF1, GOT1L1, SPR, HSPE1, ADORA2A, PPP2CB, HOXA5, CPA4, SLC1A1, SCGB1D2, FZD3, BTD, ALDH1A3, SEMA5A, PLCH2, HNRNPK, ALDH1L1, EFNA1, TNFRSF19, CXCL14, ACTR2, LILRA6,
HCAR1, ATP5PF, ALDH2, RALB, TP63, GANC, PPIB, DYSF, TXNIP, MYCL, ERP29, PRKAA1, CXXC5, ACAP3, PSMB4, RARRES2, AEBP1, ABCD4, MMP15, KYNU, NOC2L, EPHB2, SMC3, NACA, SUMO1,
HMGB1, GRM6, LXN, NPDC1, ABHD6, SHC4, LYN, BMP3, CCNT1, RHOT1, LGR4, DGAT2, GRIN3B, KCND3, CCS, PKIA, RIC8A, GP2, ANLN, BORA, KRT7, HDAC5, ADPRH, MFN1, SZRD1,
DARS1, TRPM3, RFC4, ASMT, IGLV2-8, ADCY4, ARF6, ARR3, UCHL3, CYP1B1, IRF2, BET1, ADAMTS9, KLF15, SLC12A3, TGM4, ST8SIA6, PDLIM3, HOXD10, DLX6, GABARAPL2, FADD, ACAN, LBR, RGPD3,
VARS1, FXYD1, MCRIP2, RAB27B, OAZ3, ELAVL1, RHOQ, STOM, PLA2G4A, MED1, BMP1, ENTPD5, LMNB1, ERP44, KIF5A, EXTL3, IFNE, KCNJ6, ROS1, SEMA3C, RAB6A, KIF3A, EHF, CUL4A, IGSF11,
ADCY7, DHX9, LIMK2, DDR1, SRPRA, SP9, HGF, ZNF185, CCNB3, SPG7, ASPH, SMAD7, DKK2, IDH2, TIMM23, NSUN2, STMN3, HDAC11, CDC5L, CRPPA, PTPRA, PPT2, CORO1C, SCEL, PTTG3P,
TOM1, BDKRB1, CHRDL2, NAGA, EME2, PLAAT5, C3AR1, WDFY2, CAMTA1, MAS1, SCN5A, CDK5RAP3, CHORDC1, RHD, VGLL2, IFT70B, MSN, EEA1, SLC19A3, AQP5, CAPS, NEDD9, TSPY1, PFN3, CXCL8,
CDS2, OMG, PACSIN2, GJA5, STATH, IGKV1-17, ALK, ACOX1, PDCD10, LEPROT, EFEMP1, PDSS2, ADCY5, PDLIM4, CARD16, AS3MT, GIPR, MRAP2, WNT7A, NUPR1, PTDSS1, RANBP9, STIM2, TFF3, NAGLU,
COBL, ALLC, GPR139, ELOVL4, ST8SIA4, PHYH, CAPZB, DLL4, PLAG1, AIRE, LDHA, TRPC5, STK38, NEUROG3, KCNJ1, CAMKK1, PCBP1, MAPK10, ZMPSTE24, HSPB3, RCC1, ROM1, EGLN2, CRTAC1, CGB1,
LAPTM4B, POLDIP3, CACNA1S, NR2F1, CNTLN, HAX1, KIAA0586, ULK1, ADRA1B, CD79B, ROCK1P1, ADCY9, NT5C1A, HS6ST1, KCNK3, KCNIP2, ROBO4, ADCY3, RTRAF, CERS1, SNTB2, CLDN3, FUT7, RNMT, ADAM11,
SOD3, SLC17A9, DAZL, TALDO1, HMCN1, HNRNPAB, SELENOW, DNAJB1, TTC29, MYO7A, PDP1, NDRG4, EFNA5, GIPC1, SPTBN4, CTNND1, GCSAM, UBQLN2, MRE11, POLI, IMMT, DMPK, EML4, TMEM245, BDKRB2,
ACAA1, GPHRB, RPE65, LTB4R, C1R, CAV3, PDSS1, NRN1, ONECUT1, ATP1A2, SCGB2A1, UGT1A6, TNS2, GLUD1, KARS1, AREG, SKP1, ISG15, POLK, ID1, CGREF1, ARVCF, USP9Y, GYPE, EBF1,
VCX, DNMT1, ASIC3, CDKN2B, IFITM2, MIR133B, SLC9A6, ZBTB48, SON, ANXA2, MYO15A, COCH, CSNK2A1, SH2D5, YES1, TAF1, SLC7A11, VCX2, H1-5, IGFBP6, GJA8, AQP3, CDR1, ATP6AP2
